Organism: Drosophila melanogaster
Source: Gene Ontology annotations
Aspect: molecular function
Evidence codes: IBA biological aspect of ancestor; ISS sequence or structural similarity

Genes annotated directly (4):
- SCCRO (Squamous cell carcinoma-related oncogene): enables, IBA
- SCCRO3 (Squamous cell carcinoma-related oncogene 3): enables, IBA
- SCCRO4 (Squamous cell carcinoma-related oncogene 4): enables, IBA
- UbcE2M (NEDD8-conjugating enzyme UbcE2M): enables, ISS; IBA

Further genes annotated to more specific terms (4):
- Roc1a (Regulator of cullins 1a)
- Diap1 (Death-associated inhibitor of apoptosis 1)
- Roc2 (Regulator of cullins 2)
- Roc1b (Regulator of cullins 1b)

GO term: NEDD8 transferase activity
Catalysis of the transfer of NEDD8 from one protein to another via the reaction X-NEDD8 + Y = Y-NEDD8 + X, where both X-NEDD8 and Y-NEDD8 are covalent linkages.
Identifier: GO:0019788
Parent terms: is a ubiquitin-like protein transferase activity
Child terms with annotated genes: NEDD8 conjugating enzyme activity (1); NEDD8 ligase activity (4)
